Curated Gene Ontology annotations of one organism
Evidence codes: EXP inferred from experiment; IC inferred by curator; IDA direct assay; IMP mutant phenotype; IPI physical interaction; ISS sequence or structural similarity; TAS traceable author statement

N-acetylmuramic acid metabolic process (biological process, GO:0097172)
- pgdA (Peptidoglycan-N-acetylglucosamine deacetylase PgdA): NOT involved in, IDA PMID:19809250

adhesion of symbiont to host epithelial cell (biological process, GO:0044651)
- ami (Protein Ami): involved in, IDA in interaction with taxon 9606 PMID:10746777

autolysis (biological process, GO:0001896)
- pgdA: involved in, IMP PMID:19809250

cell wall modification (biological process, GO:0042545)
- pgdA: involved in, IDA PMID:19809250

entry of bacterium into host cell (biological process, GO:0035635)
- inlB (Internalin B): involved in, IDA PMID:9282740

symbiont-mediated evasion of host innate immune response (biological process, GO:0141043)
- pgdA: involved in, ISS

Gram-positive-bacterium-type cell wall (cellular component, GO:0009275)
- pgdA: located in, IC PMID:19809250

cell surface (cellular component, GO:0009986)
- ami: located in, IDA PMID:9282740
- inlB: located in, EXP PMID:9282740

extracellular region (cellular component, GO:0005576)
- inlB: located in, EXP PMID:9282740; located in, EXP PMID:10594817
- inlC (Internalin C): located in, EXP PMID:8975898; located in, EXP PMID:8641748; located in, EXP PMID:8878044

host cell cytoplasm (cellular component, GO:0030430)
- inlC: located in, EXP PMID:20855622

peptidoglycan-based cell wall (cellular component, GO:0009274)
- inlB: located in, TAS

plasma membrane (cellular component, GO:0005886)
- pgdA: located in, ISS
- inlB: located in, EXP PMID:10594817

N-acetylglucosamine deacetylase activity (molecular function, GO:0050119)
- pgdA: enables, IDA PMID:19809250

lysozyme inhibitor activity (molecular function, GO:0060241)
- pgdA: enables, ISS

protein binding (molecular function, GO:0005515)
- inlC: enables, IPI with UniProtKB:O15111 PMID:20855622; enables, IPI with UniProtKB:Q6XZF7-1 PMID:24332715

protein homodimerization activity (molecular function, GO:0042803)
- pgdA: enables, ISS

zinc ion binding (molecular function, GO:0008270)
- pgdA: enables, ISS

Organism: Listeria monocytogenes EGD
